Organism: Homo sapiens
Source: miEAA, GO Annotations mature

microRNAs (5):
hsa-miR-17-5p, hsa-miR-205-5p, hsa-miR-21-5p, hsa-miR-29b-3p, hsa-miR-92a-3p

microRNA set: positive regulation of metalloendopeptidase activity (GO:1904685)
